Gene list: Mouse Motor Cortex-cluster-Pvalb+ Il1rapl2+ GABAergic Neuron
Species: Mus musculus
Database: Enrichr library Azimuth 2023
Set type: marker genes of a cell type
Resource: https://azimuth.hubmapconsortium.org/

Genes (9):
- Col25a1 (collagen, type XXV, alpha 1)
- Erbb4 (erb-b2 receptor tyrosine kinase 4)
- Il1rapl2 (interleukin 1 receptor accessory protein-like 2)
- Inpp4b (inositol polyphosphate-4-phosphatase, type II)
- Ncam2 (neural cell adhesion molecule 2)
- Pcdh15 (protocadherin 15)
- Pvalb (parvalbumin)
- Sox5 (SRY (sex determining region Y)-box 5)
- Thsd7a (thrombospondin, type I, domain containing 7A)
